# neuropeptide Y receptor binding

Organism: Gallus gallus
Source: Gene Ontology annotations
Aspect: molecular function
Evidence codes: IBA biological aspect of ancestor

Binding to a neuropeptide Y receptor.

Genes annotated directly (2):
- NPY (neuropeptide Y): enables, IBA
- PYY (pancreatic polypeptide): enables, IBA

Identifier: GO:0031841
Synonyms: NPY receptor binding
Parent terms: is a neuropeptide receptor binding
